Acyl chain remodelling of PS
Homo sapiens, Harmonizome dataset Reactome Pathways 2014

Link: http://www.reactome.org/PathwayBrowser/#/R-HSA-1482801
Set type: pathway

Genes (17):
- LPCAT3 (lysophosphatidylcholine acyltransferase 3)
- LPCAT4 (lysophosphatidylcholine acyltransferase 4)
- MBOAT1 (membrane bound glycerophospholipid O-acyltransferase 1)
- PLA2G10 (phospholipase A2 group X)
- PLA2G12A (phospholipase A2 group XIIA)
- PLA2G1B (phospholipase A2 group IB)
- PLA2G2A (phospholipase A2 group IIA)
- PLA2G2D (phospholipase A2 group IID)
- PLA2G2E (phospholipase A2 group IIE)
- PLA2G2F (phospholipase A2 group IIF)
- PLA2G4A (phospholipase A2 group IVA)
- PLA2G4B (phospholipase A2 group IVB)
- PLA2G4D (phospholipase A2 group IVD)
- PLA2G4E (phospholipase A2 group IVE)
- PLA2G4F (phospholipase A2 group IVF)
- PLA2G5 (phospholipase A2 group V)
- PLAAT3 (phospholipase A and acyltransferase 3)
